tubulin-tyrosine carboxypeptidase activity
Homo sapiens, Gene Ontology annotations

Catalysis of the reaction: C-terminal L-alpha-aminoacyl-L-glutamyl-L-glutamyl-L-tyrosyl-[tubulin] + H2O = C-terminal L-alpha-aminoacyl-L-glutamyl-L-glutamyl-[tubulin] + L-tyrosine.

Identifier: GO:0106423
Synonyms: tubulinyl-Tyr carboxypeptidase
Parent terms: is a metallocarboxypeptidase activity
Aspect: molecular function
Evidence codes: EXP inferred from experiment; IDA direct assay; IEA electronic annotation

Genes annotated directly (3):
- VASH1 (vasohibin 1): enables, EXP PMID:29146869; EXP PMID:31171830; EXP PMID:31235910; IEA
- VASH2 (vasohibin 2): enables, EXP PMID:29146869; EXP PMID:31235911; IEA
- MATCAP1 (microtubule associated tyrosine carboxypeptidase 1): enables, IDA PMID:35482892; IEA
